Organism: Gallus gallus
Source: Gene Ontology annotations
Aspect: biological process
Evidence codes: IEA electronic annotation; ISS sequence or structural similarity

Genes annotated directly (1):
- DOHH (deoxyhypusine hydroxylase/monooxygenase): involved in, IEA; ISS

GO term: peptidyl-hypusine biosynthetic process
The modification of peptidyl-lysine to form hypusine, peptidyl-N6-(4-amino-2-hydroxybutyl)-L-lysine, an unusual amino acid synthesized post-translationally.
Identifier: GO:0008612
Synonyms: hypusine anabolism; hypusine anabolism from peptidyl-lysine; hypusine biosynthesis; hypusine biosynthetic process; hypusine biosynthetic process from peptidyl-lysine; hypusine formation
Parent terms: is a biosynthetic process; is a protein maturation
